GO0060287 epithelial cilium movement involved in determination of left right asymmetry
Homo sapiens, miEAA, miRWalk GO mature

microRNAs (8):
hsa-miR-26b-5p hsa-miR-615-3p hsa-miR-148b-3p hsa-miR-128-3p hsa-miR-342-3p hsa-miR-124-3p hsa-miR-17-5p hsa-miR-335-5p
